Transcription factor: TCFL5 (transcription factor like 5)
Species: Homo sapiens
Database: ChEA3 tissue library, skin
Content: genes co-expressed with the factor in samples of this tissue

Co-expressed genes (300):
BEND7P1, OR7E156P, AC073264.6, RP11-763B22.11, MTND6P6, AC092881.1, YWHAZP4, PGM5P4, KRT17P8, OR7E29P, RP11-116B19.2, PLET1, AC003989.4, CXADRP2, FAM219B, RPS26P11, RP11-157J24.1, AP000925.2, ZNF251, NEK6, RP11-51F16.9, MIEF2, NAGPA, HNRNPA3P12, DPY19L1P2,
SLC2A12, ZBTB5, FUNDC1, KRT18P51, AC007969.4, GZF1, DRD4, KRT18P23, HYLS1, RSAD1, TBCE, RPL10AP1, EEF2KMT, PRXL2B, RP11-365O16.1, RP11-85L21.5, KRT18P26, RPL31P61, RP11-574K11.27, RP11-674E16.1, TBC1D16, SHARPIN, ZNF622, RP11-451H23.1, NLRC4,
PPP1R26, RP5-994D16.12, RTL6, XXBAC-BPGBPG24O18.1, RP11-175I17.6, ZNRF3, RAB32, GJA3, FBXW5, ARL16, RPL23P4, HMG20B, DUSP23, SLC4A11, ZNF839, ECSIT, UQCR11, AC006026.1, AC125238.2, CABLES1, ICAM3, RENBP, ADCK1, FUOM, IL17D,
TTYH2, RPS3AP44, RP11-321A17.3, RP11-392A14.9, GPR143, CYGB, MFSD12, NPB, ITPK1, OCA2, LDHAP2, METRN, MTMR9LP, RP11-956J14.2, PIN1, SCARB1, PPP1R16A, MTND4LP1, HAGHL, MLANA, ST3GAL4, SAMD7, LYPD6, MAD1L1, C1orf50,
ADI1, HMGB1P44, UBAC2, HACL2, CLCN7, CENPB, RP11-667M19.1, SUMO1P2, RNF141, SNRPA1, LTK, KDM5D, TSPAN17, CTBP2P1, FAM53B, CFAP61, PPP1R37, CDK2, CAPN3, TAB1, GPAT4, RP11-713H12.2, STK16, SLC18B1, RPL21P41,
KIAA0930, RP11-10F11.4, RPS12, KCNAB2, ZDHHC16, SLC1A4, CREBL2, MMP17, CEP131, TYRP1, PEX10, TEKTIP1, AGPAT2, RPP25, MZT2B, TNFRSF14, APTX, ACADS, NSMF, LLNLR-285B5.1, TDRD7, RBMX2, TRIM63, WDR81, POMGNT1,
LRRC75B, C19orf25, SLC4A2, BACE2, KRT18P49, RP11-77K12.7, HCG4, LRRC45, MRPL41, CYP27A1, IL11RA, SNX30, AMDHD2, ATG101, TRMT112P3, PRELID1, TPRKB, RCE1, DIPK1C, RPS3AP50, ZNF182, NDRG3, UCK1, UCKL1, JTB,
TPCN2, SSX13P, HOXD3, RIPK3, AKT1, RP11-529A4.7, SLC6A8, RP11-686D22.3, PLOD3, ZSCAN29, ZFAND2B, TAF6L, TYR, ITPKB, BOLA3P1, PRR7, QPRT, MLPH, PIK3R2, BAIAP2L2, SNX11, GDI2P2, SLC25A39, MPDU1, ENTR1,
CYB561A3, EI24, CYCSP43, DPP7, GPR22, SOX10, TRIM65, TMCC2, GMPR, SLC66A2, URM1, NHLRC4, RP11-374M1.9, SNCA, RELL2, TDRD3, IQCE, KRT18P11, ZNF749, MGAT5, NR2F6, LZTS1, TUSC2, GPRIN1, C19orf12,
RP11-333E13.2, MAZ, BAD, EIF3L, SLC45A2, MACROD1, RABL6, EGLN2, TMEM147, ATG4D, RHEB, ANKRD9, MLEC, FASTK, PTPA, PTGES2, NDUFS8, NF1P10, CRYL1, USP20, BTBD3, HDHD5, DHRS4L1, PIR, ARL6IP4,
RING1, TMUB1, PAXIP1, QPCT, RP11-75A9.1, C10orf90, CFAP410, RP11-286H14.4, EIF2A, MICAL1, PRKY, MOSMO, RRAGD, RHBDF1, TRAF7, NRTN, HBS1L, SELENOW, YDJC, RP11-576C12.1, ESRRA, RPL21P38, MSC, E2F1, ZNF205,
SENP3, NUBP2, USF2, TMEM129, SPATA20, DUSP9, CCDC61, HRH1, ADISSP, FOXD3, SNN, AC018755.16, ATP6V1H, MAP2K2, LAGE3, SSU72, MAP3K11, NICOL1, PPP1R14B, MRPS21, LGALS3, KRT18P13, IMP3, ZNF692, PAQR4
